Organism: Homo sapiens
Source: Enrichr library GWAS Catalog 2025
Set type: genes mapped to variants associated with a trait
Resource: https://www.ebi.ac.uk/gwas

Genes (36):
- ACKR1 (atypical chemokine receptor 1 (Duffy blood group))
- ACVR2A (activin A receptor type 2A)
- AFF1 (ALF transcription elongation factor 1)
- ATP8B4 (ATPase phospholipid transporting 8B4 (putative))
- BCL2 (BCL2 apoptosis regulator)
- BCL6 (BCL6 transcription repressor)
- CA5A (carbonic anhydrase 5A)
- CCR3 (C-C motif chemokine receptor 3)
- CDC25B (cell division cycle 25B)
- CEBPE (CCAAT enhancer binding protein epsilon)
- CHD7 (chromodomain helicase DNA binding protein 7)
- CNTN4 (contactin 4)
- CRBN (cereblon)
- CXCL6 (C-X-C motif chemokine ligand 6)
- FCGR3B (Fc gamma receptor IIIb)
- FUT6 (fucosyltransferase 6)
- GRIP1 (glutamate receptor interacting protein 1)
- HIP1 (huntingtin interacting protein 1)
- IL5RA (interleukin 5 receptor subunit alpha)
- IQGAP1 (IQ motif containing GTPase activating protein 1)
- JMJD1C (jumonji domain containing 1C)
- LARP4B (La ribonucleoprotein 4B)
- MYB (MYB proto-oncogene, transcription factor)
- P2RY2 (purinergic receptor P2Y2)
- PACC1 (proton activated chloride channel 1)
- PRTN3 (proteinase 3)
- RBBP5 (RB binding protein 5, histone lysine methyltransferase complex subunit)
- RUNX1 (RUNX family transcription factor 1)
- RYR1 (ryanodine receptor 1)
- S1PR4 (sphingosine-1-phosphate receptor 4)
- SFN (stratifin)
- SIRPA (signal regulatory protein alpha)
- SLC36A1 (solute carrier family 36 member 1)
- SLC45A3 (solute carrier family 45 member 3)
- ZFPM1 (zinc finger protein, FOG family member 1)
- ZNF101 (zinc finger protein 101)

Gene list: BASOPHIL PERCENTAGE OF GRANULOCYTES
